# ZMYND11 (zinc finger MYND-type containing 11)

Organism: Homo sapiens
Source: TFLink, small-scale evidence

Targets (1):
- IL6 (interleukin 6): inferred by curator [TRRUST]; PMID 29087512, 19379743
